# protruding tongue

Organism: Mus musculus (genes given as human orthologs)
Source: Harmonizome dataset MPO Gene-Phenotype Associations
Set type: phenotype
Association: gene-phenotype associations from phenotyping studies of knockout mice
Measurement: association by various assays depending on phenotype

Tongue extending beyond the alveolar ridges or teeth at rest. (Human Phenotype Ontology, HP_0010808)

Genes (9):
ACAN COL11A1 CREB3L2 LRP6 PTH1R PTHLH SIM2 SLC27A4 SLC35D1

Link: http://www.informatics.jax.org/searches/Phat.cgi?id=MP:0009908
